Organism: Mus musculus
Source: MSigDB 2026.2.Mm, GO biological process

Members (29):
- Pde3a (phosphodiesterase 3A, cGMP inhibited)
- Gm45837
- Gsk3a (glycogen synthase kinase 3 alpha)
- Grk2 (G protein-coupled receptor kinase 2)
- Pde4d (phosphodiesterase 4D, cAMP specific)
- Grk5 (G protein-coupled receptor kinase 5)
- Ptger3 (prostaglandin E receptor 3 (subtype EP3))
- Oprl1 (opioid receptor-like 1)
- Crtc3 (CREB regulated transcription coactivator 3)
- Mrap2 (melanocortin 2 receptor accessory protein 2)
- Adrb1 (adrenergic receptor, beta 1)
- Crhr2 (corticotropin releasing hormone receptor 2)
- Mgrn1 (mahogunin, ring finger 1)
- Rack1 (receptor for activated C kinase 1)
- Gnai2 (G protein subunit alpha i2)
- a (nonagouti)
- Nrxn1 (neurexin I)
- Pde4b (phosphodiesterase 4B, cAMP specific)
- Pde10a (phosphodiesterase 10A)
- Pde4a (phosphodiesterase 4A, cAMP specific)
- Aplp1 (amyloid beta precursor like protein 1)
- Agrp (agouti related neuropeptide)
- Oprm1 (opioid receptor, mu 1)
- Atp2b4 (ATPase, Ca++ transporting, plasma membrane 4)
- Mrap (melanocortin 2 receptor accessory protein)
- Sstr4 (somatostatin receptor 4)
- Arrdc3 (arrestin domain containing 3)
- Pomc (pro-opiomelanocortin-alpha)
- Nos1 (nitric oxide synthase 1, neuronal)

Gene list: GOBP_REGULATION_OF_ADENYLATE_CYCLASE_ACTIVATING_G_PROTEIN_COUPLED_RECEPTOR_SIGNALING_PATHWAY
regulation of adenylate cyclase-activating G protein-coupled receptor signaling pathway
Exact source: GO:0106070
